Set: EFO-27
Species: Homo sapiens
Database: Enrichr library DepMap CRISPR GeneDependency CellLines 2023
Set type: genes whose CRISPR knockout reduces the fitness of a cancer cell line
Resource: https://depmap.org/

Genes (421):
TRMT10C, RB1CC1, MRPL18, CLK2, RPL35A, GSTM3, MCTS1, UQCC1, CYB561D1, NDUFB6, UQCR10, LSM12, NDUFA2, TBC1D28, CD2BP2, GOT2, DPY30, CKS2, NUP58, SLC38A2, TBC1D10C, PIGU, ATP23, PRUNE1, UFC1,
LSM14A, SDHAF2, C18ORF21, COXFA4, HNRNPH3, KRT33A, TNPO1, SETDB1, HNRNPUL2, MT1G, SNRPD3, SMG1, NIPBL, COX6C, SDHA, TAF5L, SSR2, GPI, WARS2, GCSH, MIX23, RELA, B3GAT3, TADA2A, TMEM165,
RPL23A, GRAP, CDC25A, STIP1, TEKT4, ARID5A, MIOS, PDCL3, CNOT11, UFM1, FAR2, TAF11, ATP5MG, EIF1AY, LRRC37B, TWNK, PAX8, MRPL28, PSTK, LYSMD1, TIGD3, MRPS18C, TRIM43, SLC25A51, SPATA31A7,
UBA5, NDUFA8, SLC4A7, GNAQ, MGAT1, MRPS25, SLC25A26, RCC1L, SLX9, BAZ1B, SPRR1B, ITPK1, RPL36A, CHUK, TUBE1, HK2, EIF5AL1, RFK, TBL1XR1, EGFR, MEX3A, NME2, COQ7, MRPS6, RPS10,
VCL, ALDOC, METTL17, MRPS7, UQCRB, COX5B, NRAS, MRPS15, CMC1, HARS2, KRTAP5-3, USF2, DARS2, MRPS28, MRPL16, MAP4K2, ZFP36L1, LENG8, OR1D5, LGALS9, SCYL1, MRPL3, CEP97, MRPL14, DNAJA1,
LIAS, CDK5RAP3, OR10A4, NSUN4, RIC8A, TSGA10IP, SPCS1, VOPP1, UBE2H, COX4I1, ZNF658, NPM1, SLC7A5, KRTAP21-1, TSPYL5, OR10H5, MRPL12, IMMT, NCOA4, RPSA, TM2D1, RANBP1, CA5A, WDR83OS, RPL15,
CARS2, RAB7A, SCNM1, PRRC2A, RPL41, LCE1F, PHF12, ATMIN, MED24, NDUFB1, DDA1, TEN1, TEAD1, XAGE3, JUN, EIF5B, EARS2, LCE1B, KLF16, SMARCA4, NCKAP1, RPIA, MALL, UBE2V1, KRTAP4-9,
MCIDAS, LCE3A, IREB2, FCGR1A, WDR70, RASA4, LAMTOR5, ZNF706, WDR26, EEF1A1, MTHFD1, COA5, MEN1, FIS1, MRPS17, EIF3K, OR4K1, ZMYND8, ARID2, AARS2, CDC25B, NDUFA5, BRCA2, FERMT3, NDUFB4,
AHCYL1, GART, DPH2, IGSF3, BSCL2, TADA2B, CYFIP1, COX6B1, PRDX2, NDUFS2, RBM10, H2BC3, MAP3K11, ZNF322, ATP5MGL, PYURF, NFATC2IP, MRPS35, CAMLG, IDH3A, DLST, CCDC51, KCNK7, EPOP, ORC3,
PRORP, FLCN, NACA2, RPS2, SOS1, LAMTOR4, OR1E2, PTCD1, ENSA, COASY, INTS4, DPM2, SDHB, NAMPT, RICTOR, GOLGA8N, MRPL11, NPEPPS, UTP14A, CYC1, KIFC1, TUFM, HAPLN2, AQP7, CDC42SE1,
H3C4, NDUFA13, CHST8, BNIP2, NUP35, PPARG, MRPL9, SDHAF1, SHC1, UGP2, ID1, RPL21, POTEH, MZT2A, KIF22, SLC25A5, CIAO2A, MRPS27, TAF6L, RASGRP2, ARHGAP29, SLC3A2, SLC2A1, RASGEF1A, COQ2,
LCE2C, H2AC7, OST4, EIF3L, RPL13A, ARTN, TADA3, TOX4, MRPL58, FOSL1, SSBP3, RMI2, NDUFS1, PHF23, AKR1B15, CCDC87, TPRKB, MLX, PARS2, UBE3D, VPS29, SOWAHC, SVBP, MOGS, TKT,
EXOC8, LRRC71, E2F3, NISCH, GOLGA8R, ABCA4, ATP5ME, HDAC1, HUS1, RHOC, FPGS, C1QBP, PFAS, UQCR11, WRN, HSD17B10, WDR36, ZFX, HIGD2A, MPDU1, FAM177A1, DDN, C2CD4D, MS4A15, GPR137,
RNF40, CAD, YJEFN3, PAQR6, HEXIM1, HNRNPA1L2, CNTNAP3B, NUTM2A, ATG9A, METTL1, PSD4, PTMS, MRPL17, PRCC, TSEN34, CXCL2, CPAMD8, UMPS, MRPL23, USP18, RPS6KA4, DPM3, WDR48, SIGLEC11, RPL7L1,
CCNC, SELENOH, ANP32E, UQCC3, ELMO2, RPL6, PC, MRPS18B, CRYGD, MRPL15, STN1, H2AC21, ZNF217, KAT2A, SMG8, RHOA, TRAF2, SINHCAF, YWHAZ, ADSS2, GFM1, FGFR1OP2, HNRNPA1, KRTAP4-3, UQCRQ,
SLC39A10, ARNT, C1D, GLRX5, LARS2, PTBP1, GATAD2A, STARD7, MRPL19, SMARCD1, CREBBP, HNRNPF, SAP130, PRPF39, WDR59, MTRF1L, ISYNA1, PIK3R4, CHCHD5, SLC25A38, ZC3H3, DPH1, DDX28, RCOR2, PDE12,
MRPS26, C3orf38, ITGA3, RAB10, MRPL24, SEPHS2, RARS2, TLN1, KRT8, PBRM1, TMSB10, FLRT1, RRAGA, ZNRD2, CHTF8, KLF5, TFAP4, RRN3, UQCC2, RTRAF, BRMS1
